TNRC6A
Homo sapiens, miEAA, NPInter precursor

microRNAs (6):
- hsa-mir-122
- hsa-mir-181c
- hsa-mir-181d
- hsa-mir-30c-1
- hsa-mir-320a
- hsa-mir-6766
